Organism: Macaca mulatta
Source: Gene Ontology annotations
Aspect: biological process
Evidence codes: IBA biological aspect of ancestor; IEA electronic annotation

Genes annotated directly (3):
- CACNA1H (calcium voltage-gated channel subunit alpha1 H): involved in, IEA
- CYP11B1 (cytochrome P450 family 11 subfamily B member 1): involved in, IBA; IEA
- CYP11B2 (cytochrome P450 family 11 subfamily B member 2): involved in, IBA; IEA

GO term: aldosterone biosynthetic process
The chemical reactions and pathways resulting in the formation of aldosterone, a corticosteroid hormone that is produced by the zona glomerulosa of the adrenal cortex and regulates salt (sodium and potassium) and water balance.
Identifier: GO:0032342
Parent terms: is a C21-steroid hormone biosynthetic process; is a mineralocorticoid biosynthetic process; is a aldosterone metabolic process; is a primary alcohol biosynthetic process; is a ketone biosynthetic process; is a aldehyde biosynthetic process; is a olefinic compound biosynthetic process
